# ZNF438 (zinc finger protein 438)

Organism: Homo sapiens
Source: ChEA3 tissue library, fibroblast
Content: genes co-expressed with the factor in samples of this tissue

Co-expressed genes (300):
RP4-654H19.2 RPL37P2 SPTB DNAJC1 RP11-613F7.1 CARNS1 RP11-112N23.1 DNAJB7 CRIP2 RPS7P14 ARPC3P1 HNRNPA3P4 RPS23P8 BSND KANK3 PLEKHH2 RP11-848P1.9 IL12RB1 FAM74A4 RP11-84O12.2 ACTBP6 RP3-455J7.3 NACAD LHFPL5 DUXAP7
RP3-406A7.3 SMIM12 AC105339.1 RPL7P13 KAT6A NUCKS1P1 DTWD2 AC005154.7 RP11-749H20.3 CRYZ CTD-2319I12.10 TCEAL6 HDIP1 OGFOD3 AC000095.12 SMIM5 ELP2 AC110615.1 MARCHF9 GPR173 TUBBP1 RP11-15J10.8 LRRC37B PRRG1 KPNA1
MSANTD1 ZSWIM7 YBX1P2 NINL ATRIP HNRNPA3P12 RHBDL2 LGALS3 UGT1A7 RP11-176H8.1 UTP3 TRMT10A RPL35P5 UVSSA SLC25A30 EFCAB6 FBXO6 SHROOM2 PARD6G RASAL1 BAIAP2L1 SCN11A OPRD1 MRPL16 C12orf76
SRP72P2 RP11-548H18.2 UTP23 JAGN1 TSPAN19 RNFT2 EIF4E3 LPO ZNF223 FUT2BP RABL2A RNFT1P2 PYGO1 ZFYVE21 TPTE2P3 RARS1 RP11-445O16.2 ARFIP1 CHURC1-FNTB RPS24P1 COL20A1 DEMA1 SH2D6 RAI14 PADI4
ZNF404 RP11-295P9.13 OR2H2 AC018880.2 TMEM60 SMIM19 RPL23 LRRD1 HMGB3P24 CEP126 TAS2R4 TMEM169 NOS2P3 USP47 GSTM4 GNPAT PHOX2A BEND6 BCLAF3 IFT172 RPL26P9 ABHD1 HINFP COL9A1 CNBD2
RP3-343K2.4 CCDC32 ZNF836 FAHD2P1 KCNE3 PLK3 UBXN2A TMEM78 AC016724.6 CYP24A1 SUMO2P8 SEPTIN7P4 CPSF6 CTC-563A5.4 DNLZ RP11-365D23.2 PEX11B PHKG1 RP3-418A9.3 PTGES3P4 UBE2B CTD-2381F24.1 ADAMTS7P4 RTN4 PUS10
TIMM17BP1 AGMO VWC2 CASP5 GALNT4 RFXAP SPATA46 ARHGAP1 NACC2 CATSPER2 ZC3H12D AC133965.1 BRF2 TRAPPC2P2 LEPROTL1 GRAMD4P3 KCNK10 ARL17B TAT CPSF4L GLYATL2 C2CD2L FBXL18 TRAF5 RBM22P5
RSL24D1P5 SEPTIN7 MAPK13 POGLUT1 DLEC1 FCRL2 RPL23AP50 AC019097.7 DISC1 RFESDP1 CYCSP44 EGR1 CIMIP5 IKZF4 ATP5MG MED26 ZFPL1 CAPN12 SCART1 ZNF517 IMPG2 RP11-507M3.1 RP11-132J14.3 ALG1L8P PSME3IP1
TERF1P1 TMEM116 HOXB2 ATP6V1F RP4-809F4.1 GIMAP1 STARD13 BMS1P13 HNRNPFP1 RP11-584P21.4 ARB2A TMC7 LACC1 SUN3 FAAP24 EEF1DP6 MAPT MTIF3 ZDHHC14 B3GNT4 GSTM1 AC024592.12 PLA2G7 IFT54 ACY1
P2RX7 SNU13 MRPS5P4 PRDX2P1 UTP6 RP11-576N17.4 SERPINA10 CTC-436P18.5 FECH IL21R NMRK1 CTD-2554C21.2 LENG9 KRT8P39 CTD-2528L19.3 DAP3 KCP BEND2 P2RY13 PPP1R27 WDR5 AC025335.1 RP11-317G22.2 RP11-214K3.25 COG8
GP1BB DNAJC3 VMA12 RP5-827C21.1 PRXL2C GLULP6 DMAC1 ZNF486 TMEM87B ZNF843 RP11-552E4.5 ZNF445 KB-226F1.4 AC004987.9 FAM227A BDH1 PRMT2 AC009474.1 FSCN1P1 SLC7A6OS HOGA1 NOL3 CTD-2574D22.6 AKR1C7P OR5P4P
TMPRSS4 RP11-2I17.1 SFTPD MAT2B NKAIN2 SLC6A11 OR5P2 CRADD TTC8 RP3-344J20.1 CLEC7A ONECUT3 NEK5 ZNRF2P2 RP3-499B10.3 CYP46A1 TP53TG3E BEGAIN CDX1 ESD ZNF879 PFN1P11 SEMA3A FAIM SEPTIN7P5
